# OSC-20

Organism: Homo sapiens
Source: Enrichr library DepMap WG CRISPR Screens Sanger CellLines 2019
Set type: genes whose CRISPR knockout reduces the fitness of a cancer cell line
Resource: https://depmap.org/

Genes (373):
ABHD17A, ACIN1, ACOX1, ACTB, ACTR1A, ACTR3, ADH5, AGAP6, ALDH9A1, ALG5, ALOX5, ALPK3, AMY1B, ANKRD36, ANLN, ANO3, AP1S2, APIP, ARHGAP11A, ARHGAP19, ARHGEF7, ARID2, ARL1, ARL4A, ARPC2,
ARPC3, ASH2L, AUP1, AVPR1A, BARD1, BCAP31, BDP1, BNIP3, BOLA3, BORA, BRI3, BRPF1, BTAF1, BTF3, BUD13, CAB39, CADM4, CBX3, CCDC144A, CCDC174, CCDC86, CCNYL1, CDK5RAP3, CDK6, CELSR2,
CENPH, CENPT, CEP192, CEP290, CEP85, CERS3, CFL1, CFLAR, CHCHD3, CHMP2B, CHST8, CMC2, CNOT1, CNTNAP3B, COG3, COX19, COX6A1, COXFA4, CRIPT, CROCC, CTAGE9, CTDNEP1, CTU1, CWC25, DCTN4,
DDA1, DDX11, DDX3X, DDX43, DDX51, DDX55, DEFB128, DEFB129, DIAPH3, DPAGT1, DRD5, DTWD1, DYDC1, EAF1, EEF2KMT, EFR3A, EGFR, EGLN1, EHMT2, EIF1AY, EIF2B1, EIF4G1, ELOVL4, ELP2, EMC7,
EP400, EPG5, ERCC6L, ETFRF1, EXOC1, FAM133A, FAM91A1, FAR2, FCGR1A, FTSJ3, FUBP1, GAB4, GABPB1, GAREM1, GAS2, GDF1, GEMIN2, GIPC2, GK, GKN2, GRAMD2B, GRAP, GTF2H4, GTF2IRD2, GTF2IRD2B,
GTF3C4, H2AC12, HAPLN2, HMGB3, HNRNPA1L2, HNRNPM, HORMAD1, HPCAL1, HSF2, HSPA13, HUWE1, HYOU1, ICE2, IDH3A, IGLON5, IL3, INTS5, IPO7, ITIH3, ITM2B, KANSL1, KAT5, KBTBD3, KCNJ9, KIF20A,
KLHL27, KLRC2, KLRC4, KRT8, KRTAP19-6, KRTAP5-3, LACC1, LAMTOR2, LAMTOR4, LENG8, LGALS9C, LGI1, LLPH, LMNB1, LMO7DN, LRRK2, LTF, MAEA, MAP1LC3B, MARK2, MBTPS2, MCPH1, MED26, MED29, METAP1,
MIS18BP1, MIX23, MLST8, MMP8, MPRIP, MRPL43, MT1B, MTIF2, MTRF1, MYO15A, MYRF, NACA, NECTIN4, NFE2L3, NFYA, NFYB, NHLRC2, NOC3L, NOC4L, NOL11, NOP53, NOP9, NOTCH2NLA, NPAS4, NSMCE2,
NSMCE3, NUMA1, NUP58, OIP5, OMG, OSBP, OSTC, OXA1L, PAF1, PAICS, PAPOLA, PARL, PCDHA8, PCM1, PDAP1, PDCD2, PDCL2, PDCL3, PDSS1, PFDN1, PFDN5, PFN1, PGAM1, PIGC, PIWIL3,
PKN2, PLA1A, PLG, PNISR, POLR1D, POLR1E, POLR1G, POLR3D, POU5F1, PPP2R3C, PPRC1, PRAC1, PRG4, PRKACG, PRP4K, PSMC5, PTMS, PTP4A1, PUM2, PZP, RAB1A, RAB1B, RAB6A, RAD18, RALBP1,
RANBP9, RAP1B, RBM28, RBM48, RCOR2, REPS1, REST, RFC1, RGL4, RGPD2, RILP, RLIM, RMI1, RNF103-CHMP3, RNF212B, RNF4, RNF8, RPN1, RPN2, RPS19BP1, RRAGA, RSPH9, RUMY4, SCAF1, SCAF11,
SCARF1, SCG5, SCYL1, SFSWAP, SKA3, SLC25A38, SLC39A10, SLC4A7, SMS, SNAPIN, SNRNP48, SNRPC, SORL1, SRP14, SRP72, STIL, STXBP5L, SUCLA2, SUGT1, SVBP, SYVN1, TAAR1, TAS2R10, TBC1D20, TBCC,
TBCE, TBP, TCEAL3, TEAD1, TFDP1, TIMM23, TIPARP, TLK2, TM2D1, TM2D2, TMEM165, TMEM230, TMEM258, TNPO1, TOR1AIP2, TOX4, TRAM1L1, TRAPPC13, TRIM37, TRMT10C, TRMT11, TSC22D2, TUBA3D, TUBB4B, TUBG2,
TVP23C-CDRT4, UBA6, UBC, UBE2D4, UBE2H, UBE2N, UBQLN4, UGT2A3, UPF3B, UQCR11, UQCRH, URM1, USP8, VBP1, VCX2, VHL, VPS35, VPS37A, VPS52, VTI1B, VWA5B2, WAPL, WBP1, WDR26, WDR46,
WDR7, WNK1, XPO7, XRN1, YAP1, YPEL5, YWHAE, ZC3H13, ZC3H18, ZMAT2, ZMAT5, ZNF212, ZNF236, ZNF320, ZNF431, ZNF501, ZNF574, ZNF705D, ZNF705G, ZNF85, ZNF92, ZNHIT6, ZRSR2
